Gene list: PMC7300082-41598 2020 66556 MOESM11 ESM.xlsx-Supplementary Table 10-PLK2 PLK2
Species: Homo sapiens
Database: Enrichr library Rummagene kinases
Study: PMC7300082
Set type: gene sets mined from supplementary tables of open-access papers
Resource: https://rummagene.com/

Genes (46):
- ABCA9 (ATP binding cassette subfamily A member 9)
- ABCC5 (ATP binding cassette subfamily C member 5)
- ACAA1 (acetyl-CoA acyltransferase 1)
- ACVRL1 (activin A receptor like type 1)
- AP3B1 (adaptor related protein complex 3 subunit beta 1)
- ATP5PB (ATP synthase peripheral stalk-membrane subunit b)
- AURKA (aurora kinase A)
- BRPF3 (bromodomain and PHD finger containing 3)
- CASP1 (caspase 1)
- CCDC184 (coiled-coil domain containing 184)
- CKS1B (CDC28 protein kinase regulatory subunit 1B)
- CSF3R (colony stimulating factor 3 receptor)
- DLK2 (delta like non-canonical Notch ligand 2)
- DUSP3 (dual specificity phosphatase 3)
- ELANE (elastase, neutrophil expressed)
- ENO3 (enolase 3)
- GDA (guanine deaminase)
- GHSR (growth hormone secretagogue receptor)
- ITGAE (integrin subunit alpha E)
- JUP (junction plakoglobin)
- LAMP3 (lysosome associated membrane protein 3)
- LDHA (lactate dehydrogenase A)
- LIM2 (lens intrinsic membrane protein 2)
- LSM1 (LSM1 homolog, mRNA degradation associated)
- MBL2 (mannose binding lectin 2)
- MTOR (mechanistic target of rapamycin kinase)
- MYOG (myogenin)
- NCK1 (NCK adaptor protein 1)
- NME4 (NME/NM23 nucleoside diphosphate kinase 4)
- ORM1 (orosomucoid 1)
- ORM2 (orosomucoid 2)
- OVOL2 (ovo like zinc finger 2)
- PPP1R15A (protein phosphatase 1 regulatory subunit 15A)
- PPP3R1 (protein phosphatase 3 regulatory subunit B, alpha)
- RAP1GAP (RAP1 GTPase activating protein)
- SEMA3B (semaphorin 3B)
- SGCB (sarcoglycan beta)
- SLC25A13 (solute carrier family 25 member 13)
- SUV39H1 (SUV39H1 histone lysine methyltransferase)
- TFDP1 (transcription factor Dp-1)
- TFDP3 (transcription factor Dp family member 3)
- TMCC2 (transmembrane and coiled-coil domain family 2)
- TRIM40 (tripartite motif containing 40)
- WDR37 (WD repeat domain 37)
- ZMIZ1 (zinc finger MIZ-type containing 1)
- ZNF639 (zinc finger protein 639)
